Organism: Rattus norvegicus
Source: Gene Ontology annotations
Aspect: biological process
Evidence codes: IEA electronic annotation; ISO sequence orthology; ISS sequence or structural similarity

Genes annotated directly (4):
- Bmp2 (bone morphogenetic protein 2): involved in, ISO
- Tgfb2 (transforming growth factor, beta 2): involved in, ISS; ISO
- Olfm1 (olfactomedin 1): involved in, ISS
- Tgfbr1 (transforming growth factor, beta receptor 1): involved in, ISS

Genes annotated directly: involved in, IEA; ISO (6):
Hey1 Hey2 Heyl Notch1 Tbx3 Tgfbr3

Genes annotated directly: acts upstream of or within, ISO (5):
Asz1, Rtn4, Wnt2, Adam15, Wnt16

Further genes annotated to more specific terms (14):
Snai2, Eng, Has2, Smad4, Efna1, Mir21, Msx2, Rbpj, Pdcd4, Fgf8, Snai1, Tmem100, Msx1, Spry1

GO term: cardiac epithelial to mesenchymal transition
A transition where a cardiac epithelial cell loses apical/basolateral polarity, severs intercellular adhesive junctions, degrades basement membrane components and becomes a migratory mesenchymal cell.
Identifier: GO:0060317
Synonyms: heart epithelial to mesenchymal transition
Parent terms: is a epithelial to mesenchymal transition; part of heart morphogenesis
Child terms with annotated genes: epithelial to mesenchymal transition involved in endocardial cushion formation (12); epithelial to mesenchymal transition involved in cardiac fibroblast development (3); endocardial cushion to mesenchymal transition (4)
